WP410 Diurnally regulated genes with circadian orthologs
Homo sapiens, miEAA, miRWalk Pathways mature

microRNAs (98):
- hsa-let-7a-5p
- hsa-let-7b-5p
- hsa-let-7c-5p
- hsa-let-7d
- hsa-let-7f-5p
- hsa-let-7g
- hsa-let-7i
- hsa-miR-100-5p
- hsa-miR-101-3p
- hsa-miR-103a-3p
- hsa-miR-106a-5p
- hsa-miR-106b-5p
- hsa-miR-10a-5p
- hsa-miR-122-5p
- hsa-miR-1229-3p
- hsa-miR-124-3p
- hsa-miR-125a-5p
- hsa-miR-125b-5p
- hsa-miR-128-3p
- hsa-miR-129-5p
- hsa-miR-130b-3p
- hsa-miR-130b-5p
- hsa-miR-132-3p
- hsa-miR-133a-3p
- hsa-miR-141-3p
- hsa-miR-142-3p
- hsa-miR-145-5p
- hsa-miR-148a-3p
- hsa-miR-148b-3p
- hsa-miR-149-5p
- hsa-miR-151a-5p
- hsa-miR-155-5p
- hsa-miR-15a-5p
- hsa-miR-15b-5p
- hsa-miR-16-5p
- hsa-miR-17-5p
- hsa-miR-181a-5p
- hsa-miR-182-5p
- hsa-miR-186-5p
- hsa-miR-18b-5p
- hsa-miR-192-5p
- hsa-miR-193b-3p
- hsa-miR-196a-5p
- hsa-miR-200c-3p
- hsa-miR-20a-5p
- hsa-miR-21-5p
- hsa-miR-214-3p
- hsa-miR-215-5p
- hsa-miR-218-5p
- hsa-miR-221-3p
- hsa-miR-222-3p
- hsa-miR-23b-3p
- hsa-miR-24-3p
- hsa-miR-25-3p
- hsa-miR-26a-5p
- hsa-miR-26b-5p
- hsa-miR-296-3p
- hsa-miR-302a-3p
- hsa-miR-30a-5p
- hsa-miR-30b-5p
- hsa-miR-32-5p
- hsa-miR-320a-3p
- hsa-miR-324-3p
- hsa-miR-324-5p
- hsa-miR-331-3p
- hsa-miR-335-5p
- hsa-miR-33a-5p
- hsa-miR-340-5p
- hsa-miR-342-5p
- hsa-miR-34a-5p
- hsa-miR-365a-3p
- hsa-miR-373-3p
- hsa-miR-375-3p
- hsa-miR-421
- hsa-miR-423-5p
- hsa-miR-424-5p
- hsa-miR-425-5p
- hsa-miR-455-3p
- hsa-miR-484
- hsa-miR-494-3p
- hsa-miR-505-3p
- hsa-miR-513a-3p
- hsa-miR-532-3p
- hsa-miR-615-3p
- hsa-miR-641
- hsa-miR-652-3p
- hsa-miR-7-5p
- hsa-miR-744-5p
- hsa-miR-877-3p
- hsa-miR-877-5p
- hsa-miR-9-5p
- hsa-miR-92a-3p
- hsa-miR-92b-3p
- hsa-miR-93-3p
- hsa-miR-93-5p
- hsa-miR-935
- hsa-miR-98-5p
- hsa-miR-99b-5p
